microRNA set: CGCUCAG
Species: Gallus gallus
Database: miEAA, miRBase Seed family mature

microRNAs (1):
- gga-miR-1466
